helper T cell extravasation (GO:0035684)
Homo sapiens, miEAA, GO Annotations indirect mature

microRNAs (10):
- hsa-let-7g-3p
- hsa-miR-155-5p
- hsa-miR-1-3p
- hsa-miR-26b-5p
- hsa-miR-24-3p
- hsa-miR-518a-5p
- hsa-miR-495-3p
- hsa-miR-98-5p
- hsa-miR-206
- hsa-miR-124-3p
